# EBF2 (EBF transcription factor 2)

Organism: Homo sapiens
Source: ChEA3 tissue library, other lower GI
Content: genes co-expressed with the factor in samples of this tissue

Co-expressed genes (300):
HAS1, FGF16, EGR3, CMA1, EGR2, NFATC1, KCNA1, NTM, RTL3, MAS1LP1, RPL6P5, CTSG, RTP5, RP11-438L7.3, DPT, NR4A3, MMP23A, GALR2, KLF2, C1QTNF3, RNF122, PI16, COL6A6, WNT9A, CCN1,
POSTN, PCP4L1, TDRD10, PDLIM3, HDC, GAS7, TPSAB1, PDZRN4, TSPAN18, DCLK1, ITIH5, SMYD1, C11orf96, TNXB, ADCYAP1, PLXNB3, HSPB8, SLC8A2, BOC, PLEKHG4, CDON, TPPP, GPR17, CASQ2, CXCL2,
SLIT2, RBPMS2, OR2B11, TSPAN2, MMP23B, HMCN2, ADAMTS16, MAP3K14, CNGA3, THBS4, CDH23, MEOX2, DPYSL3, PIEZO2, ITPKB, PLIN4, NTSR1, C7, PTGIS, KLHL4, NR4A1, AC255361.1, IQCJ-SCHIP1, PGM5, CRY2,
LMNA, HSPB1P1, KCNQ4, ACKR3, HES4, MN1, GOLGA6L11P, SLITRK3, CHRM2, PRIMA1, NGFR, AOC3, TNFAIP6, AC234582.2, LRRN1, SPEM2, NWD2, CSF1, SACK1D, SORCS3, CDH5, RP11-64B16.2, CD34, MYOM1, PER1,
BHLHE40, SPRR2F, NRK, KDM6B, ATP1A2, ASB2, LYVE1, MAS1L, EMP1, ASPN, ELN, HOXC8, ATF3, LRRC55, COL8A2, SGCE, CSRNP1, COL5A3, MEOX1, CPXM2, AGTR1, MYH11, COLEC12, JCAD, GEM,
PLP1, CCDC80, RCAN1, SCHIP1, SMPX, FZD7, SPEG, HMX1, PSD, JDP2, MAP3K8, LAMA4, FNDC1, LRRC17, PBX3, TRIB1, PLN, MRPL9P1, NRP2, RP11-402P6.13, DNAJB5, BCHE, ITGA7, ANK2, IGSF9B,
FOSL1, TNXA, ITGB1BP2, ADAMTS14, NFATC2, COL6A2, SVIL, GUCY1A1, SFRP2, MEST, CCN2, AC010492.4, MFAP5, RPL7P55, DES, IL11RA, EBF3, MAPK4, CLEC2L, ZNF331, TBC1D1, RP11-21G15.1, HNRNPA1P63, CH507-42P11.8, HTRA3,
TUBA1A, MCAM, CACNA1C, CPA3, FOSB, FHL1, TSPAN11, CNN1, DAAM2, SOX10, EHBP1L1, PPP1R12B, TUBB2A, KCNH2, RP11-958N24.2, COL16A1, TPM1, JAM3, CAMK1D, SGCD, LRRN2, AKAP12, HOXC6, KRT25, LIMS2,
SORBS1, SLN, DUSP8, CCDC69, NIPAL4, RGS8, DMPK, KLHDC8A, CPE, TAGLN, KCNN3, CAVIN1, PODN, FIBIN, PKD1P1, PPP1R1A, SOD3, RP11-309L24.6, SIGLEC1, FSTL1, DUSP26, NPAS4, ADCY5, CCL4L2, PDE1B,
NCS1, RGMA, MIDEAS, ICAM1, RHOJ, CSRP1, GALNT16, REEP1, RP11-96J15.1, FZD4, MAFK, NHSL2, JAM2, DDX3Y, IL4R, ESYT2, JUND, ACTG2, TENM1, TAMALIN, ALPK3, IRF2BPL, DCLK2, NPTX1, NPIPA3,
SLIT3, PNCK, IRGC, JPH2, ECRG4, RSPO2, RHOB, MYL9, MAB21L2, LAMB2, THBS3, GRIN2D, CYB5D1, PLXDC1, FRZB, SLC18A3, MMP19, SMTN, GDF6, DACT1, CTB-158E9.2, USP9YP2, LOXL1, MIB2, PLXDC2,
GRIK3, WNT10B, COL20A1, NCAM1, MATN2, PIM1, PECAM1, PLAGL1, PDZD4, TACR2, RP11-834C11.12, SLC29A1, GRIK5, MRGPRD, CELF2, ZNF521, GNAO1, IGDCC4, CCL2, NFASC, EN1, MEIS2, NEURL1B, ANGPTL2, SORCS2
